Organism: Homo sapiens
Source: Enrichr library GlyGen Glycosylated Proteins 2022
Set type: proteins carrying a glycan
Resource: https://www.glygen.org/

Genes (40):
SELL, APOB, CP, COL6A2, PIP, APOH, HRG, ASPN, SERPINA4, PSAP, CFH, TM9SF3, PIGR, COL12A1, UMOD, DSC2, HSPG2, HP, CALU, APOD, FBN1, MRC2, AFM, MET, TF,
SERPINA1, FGB, FN1, PTPRK, TENM2, HPX, KLK1, AHSG, ADAM15, OLFML3, LAMP2, ITGAL, THBS1, BGN, EPO

Set: G89098OM
